valsartan
Homo sapiens, Harmonizome dataset GeneRIF Biological Term Annotations

Set type: biological term
Association: gene-biological term associations from literature-supported statements describing functions of genes
Measurement: association by literature curation

Genes (9):
REN, TGFB1, PDIA3, AGT, PRRX2, TNFRSF8, PTGS2, AGER, KL
